WHAMM (Homo sapiens): relations recorded in curated interaction databases

WHAMM interacts with ACTG1 (BioGRID) [PMID 35271311]; CDC5L (IntAct) [PMID 31413325]; ESR1 (IntAct/BioGRID) [PMID 31527615]; ITSN1 (IntAct) [PMID 35914814]; RAB39B (IntAct/BioGRID) [PMID 28514442, 33961781]; RAB3B (BioGRID) [PMID 34079125]; RAB43 (BioGRID) [PMID 33961781]; TTC3 (IntAct) [PMID 35914814]; TXLNA (BioGRID) [PMID 33961781]; ZFYVE1 (BioGRID) [PMID 33499712].
WHAMM is in a complex with ACTR3 (CORUM) [PMID 23087206]; RHOD (CORUM) [PMID 23087206].